Gene set: respiratory system disease
Species: Homo sapiens
Database: Harmonizome dataset DISEASES Experimental Gene-Disease Association Evidence Scores
Description: A disease of anatomical entity that located_in the respiratory system which extends from the nasal sinuses to the diaphragm. (Human Disease Ontology, DOID_1579)
Set type: disease
Association: gene-disease associations by integrating evidence from experimental studies
Measurement: genetic association by data aggregation from genome-wide association and other genetic association studies

Genes (243):
MUC2, GSTCD, ZPBP2, NOTCH4, IKZF3, DSP, TERT, INTS12, MFAP2, PBX2, TSLP, MAPT, CHI3L1, IKZF4, STAC2, CRB1, SLC30A8, LRRC34, TNS1, DPP9, IL33, USP38, TWIST2, HLA-DQA2, TOP2A,
HTR4, IVD, CFDP1, FAM13A, CCDC38, CDK2, ADAM19, ZSCAN31, NCR3, ZKSCAN3, HLA-DPA1, HNMT, IL18R1, IL33R, ADGRG6, NRG1, MAGEE1, RAB4B, PYHIN1, SMAD3, HLA-DOA, GSDMA, ATP11A, ARMC2, ORMDL3,
SLC25A46, AZGP1P1, LINC02869, C1orf53, ANTXR1, IL2RB, IL6R, HLA-DQA1, SUMF1, SPATA9, STN1, EMSY, MRPS6, MECOM, PDE4D, FTO, TUSC3, PTCH1, PID1, DENND1B, GAB1, DMRTB1, ASB1, LDB2, DAAM2,
RORA, THSD4, IL13, HYKK, OR5V1, GSDMB, CD96, HHIP, SLC22A5, DEPTOR, CHRNA5, MSH6, ARHGEF38, WWOX, CDYL, RAD50, CDC123, TSPYL1, TSPYL4, PRKAA2, ST8SIA2, PLCE1, ANXA5, PRKG1, RBM19,
CCDC91, BICD1, TET2, SYNE2, CHCHD2P9, ERO1B, SVEP1, NT5DC1, ADCY2, SPATA13, LY6G6F, PCDH8, MAP3K2, DCDC2, KYAT3, SNURF, ENTPD6, MICB, CLEC16A, TMEM163, PCDH15, ZNF462, IREB2, DLG2, PTPRD,
IL2, CTNNA3, SPATS2L, KCNMA1, RARB, TAF7, VAT1L, PLXNA4, EPS15, FBXO38, RIPOR2, PPP1R14C, ITGA1, AKAP13, VPS53, GLI3, COL1A2, CALN1, CARINH, SCG3, FMO4, ACKR3, ARHGEF10, TMEM108, MARCHF5,
PGBD1, SLC24A3, DCLK1, ADARB1, LRMDA, DNAH5, CHRNA3, PDZRN3, DKK2, CIMIP1, ZNF28, ACO1, C15orf32, DNAJC1, TRIM71, DEUP1, MMP15, SNRPF, CNIH3, NDFIP1, ZNF665, APP, NWD2, PCDH9, CROCC,
PDIA4, SLC16A10, DLEU1, SRP72, ANK1, RHBDD1, KCNS3, RAB5B, SCAND3, ABL2, TRIM27, ANXA2, ZNF644, SEZ6L, SNTG1, NID2, TMEM72, TBCK, TBXT, CDH23, LRRC9, NTN4, LCE3C, VSIR, ADARB2,
PDE9A, CTNND2, AGL, USP15, PRKCE, RPL10AP3, MPP7, SEMA3D, PTPRH, WDR11, GNGT1, WNT3, KANSL1, MLLT3, CBLN2, HNF1B, SOX30, ITPR1, MAVS, CDRT4, GTF2H4, SECTM1, SEMA7A, NUCKS1, SEPTIN9,
DENND1A, HERC5, CSMD1, KANK1, ZNF311, TRPM8, COL22A1, CPO, DUSP23, ABT1, MAP3K13, S100B, CNTLN, GSTO2, KCNH5, TRPC6, FHIT, SYT10
